GO term: negative regulation of cardiac muscle hypertrophy in response to stress
Species: Gallus gallus
Database: Gene Ontology annotations
Description: Any process that stops, prevents or reduces the frequency, rate or extent of cardiac muscle hypertrophy in response to stress.
Identifier: GO:1903243
Synonyms: down regulation of cardiac muscle hypertrophy in response to stress; down-regulation of cardiac muscle hypertrophy in response to stress; downregulation of cardiac muscle hypertrophy in response to stress
Parent terms: is a negative regulation of cardiac muscle hypertrophy; is a negative regulation of cardiac muscle adaptation; is a regulation of cardiac muscle hypertrophy in response to stress
Regulates: negatively regulates cardiac muscle hypertrophy in response to stress
Aspect: biological process
Evidence codes: IEA electronic annotation

Genes annotated directly (1):
- ATP2B4 (ATPase plasma membrane Ca2+ transporting 4): involved in, IEA
